Gene list: negative regulation of axon extension (GO:0030517)
Species: Danio rerio
Database: FishEnrichr library GO Biological Process 2018
Set type: genes annotated to a Gene Ontology biological process

Genes (38):
- epha4a (eph receptor A4a)
- epha4b (eph receptor A4b)
- epha4l (eph receptor A4, like)
- musk (muscle, skeletal, receptor tyrosine kinase)
- robo2 (roundabout, axon guidance receptor, homolog 2 (Drosophila))
- sema3aa (sema domain, immunoglobulin domain (Ig), short basic domain, secreted, (semaphorin) 3Aa)
- sema3ab (sema domain, immunoglobulin domain (Ig), short basic domain, secreted, (semaphorin) 3Ab)
- sema3b (sema domain, immunoglobulin domain (Ig), short basic domain, secreted, (semaphorin) 3B)
- sema3c (sema domain, immunoglobulin domain (Ig), short basic domain, secreted, (semaphorin) 3C)
- sema3d (sema domain, immunoglobulin domain (Ig), short basic domain, secreted, (semaphorin) 3D)
- sema3e (sema domain, immunoglobulin domain (Ig), short basic domain, secreted, (semaphorin) 3E)
- sema3fa (sema domain, immunoglobulin domain (Ig), short basic domain, secreted, (semaphorin) 3Fa)
- sema3fb (sema domain, immunoglobulin domain (Ig), short basic domain, secreted, (semaphorin) 3Fb)
- sema3g (semaphorin 3G)
- sema3ga (sema domain, immunoglobulin domain (Ig), short basic domain, secreted, (semaphorin) 3Ga)
- sema3gb (sema domain, immunoglobulin domain (Ig), short basic domain, secreted, (semaphorin) 3Gb)
- sema3h (sema domain, immunoglobulin domain (Ig), short basic domain, secreted, (semaphorin) 3H)
- sema4ab (sema domain, immunoglobulin domain (Ig), transmembrane domain (TM) and short cytoplasmic domain, (semaphorin) 4Ab)
- sema4ba (sema domain, immunoglobulin domain (Ig), transmembrane domain (TM) and short cytoplasmic domain, (semaphorin) 4Ba)
- sema4bb (sema domain, immunoglobulin domain (Ig), transmembrane domain (TM) and short cytoplasmic domain, (semaphorin) 4Bb)
- sema4c (sema domain, immunoglobulin domain (Ig), transmembrane domain (TM) and short cytoplasmic domain, (semaphorin) 4C)
- sema4d (sema domain, immunoglobulin domain (Ig), transmembrane domain (TM) and short cytoplasmic domain, (semaphorin) 4D)
- sema4e (semaphorin 4e)
- sema4ga (sema domain, immunoglobulin domain (Ig), transmembrane domain (TM) and short cytoplasmic domain, (semaphorin) 4Ga)
- sema4gb (sema domain, immunoglobulin domain (Ig), transmembrane domain (TM) and short cytoplasmic domain, (semaphorin) 4Gb)
- sema5a (sema domain, seven thrombospondin repeats (type 1 and type 1-like), transmembrane domain (TM) and short cytoplasmic domain, (semaphorin) 5A)
- sema5ba (sema domain, seven thrombospondin repeats (type 1 and type 1-like), transmembrane domain (TM) and short cytoplasmic domain, (semaphorin) 5Ba)
- sema5bb (sema domain, seven thrombospondin repeats (type 1 and type 1-like), transmembrane domain (TM) and short cytoplasmic domain, (semaphorin) 5Bb)
- sema6bb (sema domain, transmembrane domain (TM), and cytoplasmic domain, (semaphorin) 6Bb)
- sema6cb (semaphorin 6Cb)
- sema6d (semaphorin 6D)
- sema7a (semaphorin 7A (JohnMiltonHagen blood group))
- si:ch211-113g11
- si:ch211-129c21
- si:dkey-49n23
- slit2 (slit homolog 2 (Drosophila))
- slit3 (slit homolog 3 (Drosophila))
- tncb (tenascin Cb)
